L-proline catabolic process
Nakaseomyces glabratus CBS 138, Gene Ontology annotations

The chemical reactions and pathways resulting in the breakdown of L-proline.

Identifier: GO:0006562
Synonyms: proline breakdown; proline catabolism; proline degradation
Parent terms: is a L-proline metabolic process; is a amino acid catabolic process; is a proteinogenic amino acid catabolic process
Aspect: biological process
Evidence codes: IEA electronic annotation

Genes annotated directly (1):
- CAGL0M04499g: acts upstream of or within, IEA
